# PMC6547541-13059 2019 1713 MOESM2 ESM.xlsx-Betw DN-Unnamed 25

Organism: Homo sapiens
Source: Enrichr library Rummagene signatures
Set type: gene sets mined from supplementary tables of open-access papers
Resource: https://rummagene.com/

Labelled down (295):
BTG2 CAMK1 CAMK1D CAVIN1 CCNE1 CDC6 CDH13 CDK9 CHMP1A CHN1 CLCN6 CTHRC1 CTNNA2 CTNNBIP1 CTNND1 CX3CL1 CXXC5 DDX11 DDX11L8 DDX12P DDX5 DIDO1 DLK1 DNAJA2 DNM2
DPP6 DVL3 E2F1 E2F3 E2F7 EIF4G1 EIF4H ELK3 ENC1 ERBB2 ERG ESR1 ESRRA ETS1 F2RL1 FDX1 FEV FHL3 FKBP8 FLII FZD2 GATA2 GCSH GGNBP2 GHSR
GLO1 GRB2 GRIN2A GSPT1 GTF2H4 H1-2 HAMP HAP1 HCFC1 HEXIM1 HEYL HGS HIF1A HIRA HMG20B HMGA1 HNRNPAB HNRNPC HNRNPCL1 HNRNPCL2 HNRNPCL4 HNRNPR HNRNPUL1 HSF1 HSPA8
IARS1 IFITM1 IFITM3 IGF2 IMP3 INSM1 IRAK1 IRF7 JUN JUP KCNA3 KCNH1 KCNS3 KHSRP KIAA0232 KLHDC8A LAMA2 LDHA LMNA LMO4 LSM14A LUC7L2 MAF1 MAN1B1 MAN2B1
MAP3K5 MCM3 MECP2 MECR MED1 MED12 MED15 MED31 MICAL2 MKNK2 MMP11 MMP2 MNDA MORF4L2 MPZL1 MRTFA MSX2 MTA2 MUC1 MYBBP1A MYO1C MYT1L NAA60 NCOA4 NEK4
NEUROD1 NFE2L2 NFKB2 NFKBIB NFKBIL1 NFYC NME1-NME2 NME2 NME2P1 NOSTRIN NOTCH3 NPNT NR1H2 NR1H4 NR5A2 NRM NSD3 NSG2 NUCLEOLIN NUP85 OLFM1 OTUD7B OVOL1 PAWR PBX1
PCSK1 PGD PHYHD1 PIEZO1 PIGS PIH1D1 PIM1 PINK1 PIP4P2 PIR PIWIL2 PKHD1 PLA2G10 PLCB4 PNRC1 POLD1 POLD4 POLDIP3 POLR2A POLR2H POU6F2 PPM1G PRDM16 PRKAR1A PRKRA
PRLR PRRC2A PRSS1 PRSS2 PRSS3 PRSS3P2 PSMB10 PSMD2 PSMD3 PSMD7 PTPN22 PTPN9 PYHIN1 RAB11B RAB27A RAB6A RAB6C RAB6D RALA RALY RBM14 RBM14-RBM4 RBM15B RBM39 RBPMS2
REL RELA RHOG RNF144A RNF40 RPS2 RPS23 RTF1 RUNX1 RUVBL2 S1PR3 SAFB SAFB2 SAP18 SCRT2 SDF2 SDF4 SEMA3E SEPHS2 SETD7 SFPQ SFRP5 SHROOM3 SIX2 SKP1
SLC12A7 SLC16A9 SLC4A2 SLC6A17 SLC9A1 SMAD1 SMAD6 SMARCA4 SMARCB1 SMARCC1 SMARCD1 SMG5 SMO SNCA SNRPN SNURF SOD2 SPOP SREBF2 SRPK1 SRSF8 SRSF9 SSB SSU72 SYNPO
SYT13 TACO1 TADA3 TAF11 TAF6 TAGLN3 TAPBP TCF3 TCIRG1 TFE3 TGIF1 TGIF2 THOC5 THUMPD3 TM9SF1 TNIP1 TRADD TRAF7 TRIM25 TRIM31 TRIM32 TRIM38 TRIM9 TRPV4 TUBB4A
UBA7 USP16 VPS72 WDR1 WDR5 XRCC6 YAP1 YDJC YLPM1 YTHDF2 YWHAQ ZBTB42 ZBTB7A ZC3H12A ZMIZ2 ZNF219 ZNF524 ZNF593 ZNF704 ZNF710

Study: PMC6547541
